Phenotype: increased vegetative cell population binucleate index
Species: Schizosaccharomyces pombe
Database: PomBase single-locus phenotype annotations
Description: A vegetative cell population phenotype in which the poportion of cells with two nuclei is higher than normal.
Identifier: FYPO:0009019
Synonyms: higher proportion of binucleate cells during vegetative growth; more cells with two nuclei during vegetative growth
Parent terms: is a cell population phenotype

Genes whose perturbation gives this phenotype (8):
- SPOM_SPNCRNA.412 (ncRNA): SPNCRNA.412delta (deletion, microscopy) PMID:34984977
- SPOM_SPNCRNA.323 (ncRNA): SPNCRNA.323delta (deletion, microscopy) PMID:34984977
- atf1 (Atf-CREB family transcription factor Atf1): atf1delta (deletion, microscopy) PMID:11460168
- cdc25 (protein tyrosine phosphatase Cdc25): cdc25-22 (amino_acid_mutation, Not assayed or wild type, microscopy) PMID:11460168
- prl6 (ncRNA): prl6delta (deletion, microscopy) PMID:34984977
- SPOM_SPNCRNA.808 (ncRNA): SPNCRNA.808delta (deletion, microscopy) PMID:34984977
- SPOM_SPNCRNA.934 (ncRNA): SPNCRNA.934delta (deletion, microscopy) PMID:34984977
- rad21 (mitotic cohesin complex non-SMC subunit Rad21): rad21-45 (amino_acid_mutation, Not assayed or wild type, microscopy) PMID:11460168
